Gene set: PMC4726722 F2
Species: Homo sapiens
Database: Enrichr library PFOCR Pathways 2023
Study: PMC4726722
Set type: genes read from a pathway figure of a published paper
Resource: https://pfocr.wikipathways.org/

Genes (9):
ME1 TKT TALDO1 G6PDX PPAT IDH1 PGD MTHFD2 G6PD
